# Secreted to extracellular matrix

Organism: Homo sapiens
Source: Human Protein Atlas

Genes (236):
WNT3A, MATN1, ASPN, LOXL1, COL1A1, WNT5B, CCN1, WNT9A, SMOC2, MFAP2, TINAG, NDP, SBSPON, HMCN2, COL3A1, ADAMTS7, COL6A6, COL5A2, EMILIN2, COL8A2, ADAMTS17, CPA6, COL5A3, NID2, ADAMTS5,
MMP3, TINAGL1, HPSE2, LAMB2, KERA, COL22A1, COL11A1, MATN2, ADAMTS18, WNT8B, COL6A3, LAMB4, COL15A1, MFAP5, WNT4, MMP20, LAMA3, COL6A1, EGFL6, MMRN1, CHRDL2, DPT, THBS2, ADAMTS6, COL27A1,
COL24A1, LOXL3, TNC, COL1A2, COL4A5, LAMB1, COL19A1, MMP7, EPYC, COL9A3, MMP26, FREM3, HAPLN1, MUC20, COL4A6, ENAM, WNT2B, WFDC1, TGM2, CCN6, RPTN, LAMC2, TIMP3, ADAMTS12, COL17A1,
POSTN, COL4A4, BGN, HSPG2, MMP17, ADAMTS3, VIT, MMRN2, COL28A1, NID1, FBLN1, WNT11, WNT3, ADAMTS9, CNMD, NTN1, FMOD, ADAMTS16, UCMA, EFEMP2, COL4A3, VWC2, THBS3, FREM1, LTBP2,
MMP10, MMP24, ADAMTS20, FBLN5, HPSE, LAMC3, COL6A2, WNT7B, MMP1, WNT1, COL4A1, NPNT, FBLN2, EMILIN3, CILP2, C6orf15, ADAMTS19, COL4A2, EGFL7, COL5A1, PRSS36, CCN5, DCN, COL12A1, GLDN,
CCN4, QSOX1, MMP2, KAZALD1, MMP8, CRTAC1, WNT7A, MATN4, LTBP1, LOX, TIMP4, TIMP2, VWA2, TFPI2, ECM2, PXDN, MATN3, LUM, LAMA2, WNT10B, MMP19, MXRA5, HMCN1, FBN3, DMP1,
HAPLN3, COL26A1, WNT9B, COL20A1, PCSK6, ADAMTS14, EFEMP1, BMPER, COL10A1, PRELP, FNDC1, TLL1, CCBE1, CCDC80, CHAD, MMP28, ADAMTS10, AGRN, LTBP4, PRG4, COL11A2, CLEC3A, ECM1, WIF1, EMILIN1,
COL8A1, SOST, LAMB3, WNT2, PLOD3, LAMA1, WNT5A, SOSTDC1, PCOLCE, OLFML3, TNN, NTN4, BMP1, CILP, MYOC, ADAMTS2, COL16A1, PCOLCE2, ELN, TNXB, LAMA4, COL2A1, THBS1, MEPE, PODN,
SMOC1, MMP12, COL14A1, COL9A1, CHADL, LOXL2, CPZ, WNT6, MMP11, MFAP4, ADAMTS15, THBS4, WNT10A, ACAN, FBLN7, WNT8A, COL18A1, COL9A2, COL7A1, VWA1, ADAMTS1, COL21A1, WNT16, MMP21, ADAMTS8,
COMP, ADAMTSL4, LAMC1, MMP13, SPOCK3, ADAMTSL5, ADAMTS4, MMP16, LAMA5, LOXL4, LAD1
